Compound: Dibenziodolium
Species: Homo sapiens
Database: DSigDB
Evidence: PubChem bioassay activity

Targets (12):
- ATAD5 (ATPase family AAA domain containing 5): Potency 10.3183 uM
- CYP1A2 (cytochrome P450 family 1 subfamily A member 2)
- CYP2C19 (cytochrome P450 family 2 subfamily C member 19): Potency 0.0631 uM; Potency 0.5012 uM
- CYP2C9 (cytochrome P450 family 2 subfamily C member 9): Potency 0.1 uM; Potency 1.0 uM
- CYP2D6 (cytochrome P450 family 2 subfamily D member 6 (gene/pseudogene)): Potency 0.7943 uM; Potency 3.9811 uM
- CYP3A4 (cytochrome P450 family 3 subfamily A member 4): Potency 3.1623 uM
- MAPT (microtubule associated protein tau)
- MITF (melanocyte inducing transcription factor)
- MTOR (mechanistic target of rapamycin kinase): Potency 0.0585 uM; Potency 3.2885 uM
- STK33 (serine/threonine kinase 33)
- TDP1 (tyrosyl-DNA phosphodiesterase 1): Potency 0.0158 uM; Potency 0.0335 uM
- THPO (thrombopoietin): Potency 0.0398 uM
